Compound: DRONEDARONE HYDROCHLORIDE
Species: Homo sapiens
Database: DGIdb

Targets (16):
- CACNA1C (calcium voltage-gated channel subunit alpha1 C): blocker; ChEMBL
- CACNA1D (calcium voltage-gated channel subunit alpha1 D): blocker; ChEMBL
- CACNA1F (calcium voltage-gated channel subunit alpha1 F): blocker; ChEMBL
- CACNA1S (calcium voltage-gated channel subunit alpha1 S): blocker; ChEMBL
- HCN4 (hyperpolarization activated cyclic nucleotide gated potassium channel 4): blocker; ChEMBL
- KCNJ2 (potassium inwardly rectifying channel subfamily J member 2): blocker; ChEMBL
- SCN10A (sodium voltage-gated channel alpha subunit 10): blocker; ChEMBL
- SCN11A (sodium voltage-gated channel alpha subunit 11): blocker; ChEMBL
- SCN1A (sodium voltage-gated channel alpha subunit 1): blocker; ChEMBL
- SCN2A (sodium voltage-gated channel alpha subunit 2): blocker; ChEMBL
- SCN3A (sodium voltage-gated channel alpha subunit 3): blocker; ChEMBL
- SCN4A (sodium voltage-gated channel alpha subunit 4): blocker; ChEMBL
- SCN5A (sodium voltage-gated channel alpha subunit 5): blocker; ChEMBL
- SCN7A (sodium voltage-gated channel alpha subunit 7): blocker; ChEMBL
- SCN8A (sodium voltage-gated channel alpha subunit 8): blocker; ChEMBL
- SCN9A (sodium voltage-gated channel alpha subunit 9): blocker; ChEMBL
